# determination of affect (GO:0050894)

Organism: Homo sapiens
Source: miEAA, GO Annotations indirect mature

microRNAs (2):
hsa-let-7e-5p, hsa-miR-335-5p
